PTPN7
Homo sapiens, Harmonizome dataset DEPOD Substrates of Phosphatases

protein tyrosine phosphatase, non-receptor type 7. The protein encoded by this gene is a member of the protein tyrosine phosphatase (PTP) family. PTPs are known to be signaling molecules that regulate a variety of cellular processes including cell growth, differentiation, mitotic cycle, and oncogenic transformation. This gene is preferentially expressed in a variety of hematopoietic cells, and is an early response gene in lymphokine stimulated cells. The non-catalytic N-terminus of this PTP can interact with MAP kinases and suppress the MAP kinase activities. This PTP was shown to be involved in the regulation of T cell antigen receptor (TCR) signaling, which was thought to function through dephosphorylating the molecules related to MAP kinase pathway. Multiple alternatively spliced transcript variants have been found for this gene. [provided by RefSeq, Dec 2010] (NCBI Entrez Gene Database, 5778)

Link: http://www.koehn.embl.de/depod/showp.php?gene=PTPN7
Set type: phosphatase
Association: substrate-phosphatase associations from curation of literature and protein informatics databases
Measurement: association by data aggregation

Genes (3):
MAPK1, MAPK14, MAPK3
